Organism: Candida parapsilosis CDC317
Source: Gene Ontology annotations
Aspect: molecular function
Evidence codes: IEA electronic annotation

Genes annotated directly (2):
- LAP4 (Lap4p): enables, IEA
- LAP41 (metalloaminopeptidase): enables, IEA

Further genes annotated to more specific terms (5):
- CPAR2_210590
- CPAR2_213430
- CPAR2_404380
- CPAR2_700180 (putative Xaa-Pro dipeptidase)
- LAP3 (bleomycin hydrolase)

GO term: aminopeptidase activity
Catalysis of the hydrolysis of a single N-terminal amino acid residue from a polypeptide chain.
Identifier: GO:0004177
Parent terms: is a exopeptidase activity
Child terms with annotated genes: cysteine-type aminopeptidase activity (1); metalloaminopeptidase activity (4)
